Gene set: Aripiprazole
Species: Homo sapiens
Database: Harmonizome dataset DrugBank Drug Targets
Description: A quinolone that has formula C23H27Cl2N3O2. (Chemical Entities of Biological Interest Ontology, CHEBI_31236)
Link: http://www.drugbank.ca/drugs/DB01238
Set type: drug
Association: protein-drug associations by manual literature curation
Measurement: association by literature curation

Genes (26):
- ADRA1A (adrenoceptor alpha 1A)
- ADRA1B (adrenoceptor alpha 1B)
- ADRA2A (adrenoceptor alpha 2A)
- ADRA2B (adrenoceptor alpha 2B)
- ADRA2C (adrenoceptor alpha 2C)
- CHRM1 (cholinergic receptor muscarinic 1)
- CHRM2 (cholinergic receptor muscarinic 2)
- CHRM3 (cholinergic receptor muscarinic 3)
- CHRM4 (cholinergic receptor muscarinic 4)
- CHRM5 (cholinergic receptor muscarinic 5)
- CYP3A7 (cytochrome P450 family 3 subfamily A member 7)
- DRD1 (dopamine receptor D1)
- DRD2 (dopamine receptor D2)
- DRD3 (dopamine receptor D3)
- DRD4 (dopamine receptor D4)
- DRD5 (dopamine receptor D5)
- HRH1 (histamine receptor H1)
- HTR1A (5-hydroxytryptamine receptor 1A)
- HTR1B (5-hydroxytryptamine receptor 1B)
- HTR1D (5-hydroxytryptamine receptor 1D)
- HTR1E (5-hydroxytryptamine receptor 1E)
- HTR2A (5-hydroxytryptamine receptor 2A)
- HTR2C (5-hydroxytryptamine receptor 2C)
- HTR3A (5-hydroxytryptamine receptor 3A)
- HTR6 (5-hydroxytryptamine receptor 6)
- HTR7 (5-hydroxytryptamine receptor 7)
